Transcription factor: ZBTB21 (zinc finger and BTB domain containing 21)
Species: Homo sapiens
Database: ChEA3 tissue library, liver
Content: genes co-expressed with the factor in samples of this tissue

Co-expressed genes (300):
RPRD1B, ETS2, KLF11, ARL5B, NAMPT, VNN3P, RND1, CRPP1, GK, KLHL15, NFIL3, SGPP1, RCAN1, PRKAA1, SELENOI, HPS5, GAREM1, SOCS6, BHLHE40, SDC4, PLSCR4, NCOA7, TSC22D2, KDSR, ZNF654,
PITPNB, SLC38A2, CCDC71L, DHODH, CFL2, TRMT11, MBNL2, CDC37L1, SLC30A1, IBTK, IFNAR1, LYSMD3, NNMT, OTUD4, HGF, IL1RN, SGMS2, MICU3, ELL2, SOWAHC, PPP2R5E, YPEL2, LPO, AGTR1, CP,
SNIP1, MIDEAS, RRH, DNAJC19P5, RND3, HIPK3, RFFL, BZW1, RAB27A, BACH2, SERPINB8, SPATA6L, ZCCHC24, DLC1, TRIB1, STAT3, FEM1C, RAB21, GADD45B, SERPINA10, MCL1, PTP4A1, TDRD15, RUFY3, CSRNP1,
PHLDA1, PPTC7, EDNRB, OSBP, CD302, SKIL, MAPK8, CASP4, LRRC40, ERLIN1, SPIDR, RAB5A, PDE12, FERMT2, PAPSS2, LMAN1, EDEM1, TPST1, ZSWIM6, DNAJC27, HOOK1, TMED7, RRN3, RNF152, USP38,
LRG1, IL4R, NPM1P25, ZC2HC1C, TIPARP, C9orf72, GOLPH3, IFFO2, PSMD12, FOXO1, FNDC3A, PPP4R4, MAK16, RP11-861E21.3, CPN1, SLC39A14, FAM110C, C9, MCC, DDX59, CAPN7, PLPP6, IL1R1, ABLIM3, PPP2R1B,
FBXL3, RAB6A, CCNT2, MATCAP2, SPATA2P1, CIMAP1C, BLNK, RP11-697E2.9, TMED5, RBAK, UFM1, RGPD2, RBMXL1, LARP4, EIF5, NRBF2, GTF2A1, SIAH1, MIX23P3, LONRF3, RP11-235E17.5, ATP13A3, LBP, GCH1, CPT1A,
FCHO2, CREB3L3, C3orf36, C4BPB, PPP4R2, AP000687.1, SLC16A7, LRIG1, GPR137C, PPP1R15B, KLF10, COX6CP7, PNPLA8, LARP1B, SLC2A10, MAP3K2, UTP3, FHIP2A, TPT1P12, CUL5, GLRX, CHUK, EXT1, EDEM3, ZFP91,
ZNF800, SLC7A2, OR5G5P, CH25H, PTPN3, HS3ST3B1, SGK1, IDH3A, COQ10B, ZBTB41, PURB, NKIRAS1, BPNT2, NR4A3, ZFYVE16, KDM7A, ALAS1, LIN7C, VCPIP1, WEE1, B4GALT5, RIPK4, TMEM106B, TRGV11, AHR,
SLC33A1, SPCS3, ZCCHC14, NRG1, SEH1L, RP11-476M19.1, DIS3, NECTIN3, ZBTB6, PNRC1, GPHN, ETV3, SS18, SAMD5, UFL1, NUS1, OSTCP1, RANBP6, AVPR1A, DNAJC21, CTC-281F24.3, CTC-431G16.3, AFF4, AC069282.6, OSGIN2,
NXNL2, ZNF697, MSRB1P1, CHAMP1, ABCD3, NCK1, ARHGAP20, MYO1B, PLEKHA1, ZNF24, KRTAP10-8, RP11-578O24.2, RP11-110I1.5, MTRR, COG3, NUDT12, FGG, HIVEP1, CYP2C59P, SOCS2, SCML1, SLC1A1, ATL2, TAF13, ITGA1,
TIFA, ATF3, OR10J6P, NAA30, PELI1, PLPP3, CATSPERE, PXDC1, CFHR3, SLC25A2, CYP2C60P, MBLAC2, BCO2, KPNA1, MOSMO, TMEM263, MMAA, FAM177A1, C6, RETREG1, SPATA13, LACC1, TNKS2, C11orf96, CRYBB2,
RBM7, WDR72, CLOCK, RYBP, CFAP97, RP11-162O14.1, RP11-162O14.2, SLC13A5, RNF180, TAF5L, RIPK1, ARL13B, NR5A2, JMY, AC068533.7, ZC3H12C, USP12, IPMK, SEPTIN14P21, ATXN7, PUS10, SOCS4, PLSCR1, KCNT2, RP11-1100L3.4
